Organism: Homo sapiens
Source: ENCODE eCLIP, as collected in the RBP Gene Set Collection v1.0
Content: genes whose RNA carries reproducible eCLIP peaks of the protein in the named cell line

Bound RNAs (1142):
AAMP AARS1 ABCB6 ABHD17A ABL1 ABO ABT1 ACAT2 ACIN1 ACSL3 ACTB ACTG1 ACTR6 ACVR2B ACYP1 ADAMTSL4 ADARB1 ADD2 ADGRE2 ADIPOR2 AEBP2 AGAP3 AGO2 AGRN AHDC1
AHNAK AHSA1 AKIRIN2 AKT2 ALDH18A1 ALDOA ALKBH5 ANAPC11 ANAPC7 ANKRD11 ANKRD13D ANKRD28 ANKRD52 ANP32A ANP32E AP1S1 AP2A1 AP2B1 AP2M1 AP2S1 APH1A API5 APRT ARF1 ARF3
ARF5 ARFRP1 ARHGAP6 ARHGDIA ARHGEF10 ARID1A ARID1B ARID3A ARID4B ARL10 ARL15 ARL2 ARL2-SNX15 ARL6IP1 ARLN ARPC1B ARPC5L ASAH1 ASAH2B ASF1B ASIC4 ASNS ASPM ATAD3B ATF4
ATF5 ATF6B ATG13 ATG4D ATN1 ATP11A ATP13A3 ATP13A3-DT ATP2B1 ATP5F1B ATP5MJ ATP6AP1 ATP6V0B ATP6V0C ATP6V1A ATP6V1B2 ATP6V1F ATP9B ATXN2L ATXN7L3 ATXN7L3B AURKA AURKAIP1 AXIN1 B3GNT2
B4GALT1 B4GALT2 BAG6 BAHD1 BANF1 BAX BAZ1B BAZ2A BBC3 BBLN BCL2L1 BCL2L2 BCL2L2-PABPN1 BCL7A BCOR BHLHE40 BIRC5 BLCAP BMP2K BRD1 BRD2 BRD4 BRI3 BRIX1 BRK1
BSG BST2 BTF3 BTG2 BTG3 BTK BUB1B BUB1B-PAK6 BUD23 C14orf119 C1QTNF12 C6orf136 CAB39 CALM2 CALM3 CALR CALU CANX CAP1 CAPZB CARS2 CBFA2T3 CBX1 CBX4 CCAR1
CCDC12 CCDC28B CCDC88A CCDC88B CCDC9 CCNB1 CCND3 CCNI CCNT1 CCNY CCT3 CD2AP CD63 CD81 CD82 CDC27 CDC42 CDC50A CDCA5 CDCA7 CDCA8 CDH24 CDK19 CDK2AP1 CDKN1B
CDKN1C CDT1 CEBPB CELSR2 CENPB CENPH CEP72 CEP85 CERS2 CERS5 CHAF1A CHASERR CHCHD2 CHD2 CHD4 CHERP CHLSN CHMP4B CHSY1 CHTF8 CHTOP CIRBP CISH CKAP5 CKS1B
CKS2 CLASP1 CLCN3 CLIC1 CLK2 CLN6 CLPX CLSTN3 CMAS CMIP CMPK1 CMTR1 CNBP CNPPD1 COL18A1 COPB1 COQ8A CORO7-PAM16 COX5B COX6B1 COX7A2 COX7A2L COX7B CPED1 CPNE1
CPNE7 CPOX CREBBP CRELD1 CRKL CSDE1 CSNK1G2 CSNK2A1 CST3 CSTF2T CTBP1 CTDSP2 CTSB CTSD CTSL CTSZ CUL4A CUTA CUX1 CXXC5 CYB561A3 CYBRD1 CYC1 CYRIB CYTH3
D2HGDH DAPK3 DAZAP1 DCAF11 DCAF16 DCAF7 DCP2 DDAH2 DDB1 DDIT3 DDIT4 DDOST DDX17 DDX21 DDX3X DDX6 DEK DENND4B DERPC DGAT1 DGCR2 DHCR24 DHRS2 DIAPH1 DKC1
DLAT DLG4 DMTN DNAJB1 DNAJB9 DNAJC7 DNASE2 DNM1 DNM2 DNPH1 DOHH DOK1 DPP7 DPY19L1 DRD4 DSCR4 DUT DVL1 DYNLL2 DYRK1A EAF1 EDC4 EED EEF1E1 EEF1E1-BLOC1S5
EGFL7 EGLN2 EHBP1L1 EIF1 EIF2AK1 EIF4A2 EIF4A3 EIF4G1 EIPR1 ELF1 ELK1 ELOF1 EMD EML2 ENSA EPB41L2 EPS15 ERCC1 ERCC3 ERF ERG28 ERH ERP29 ETNK1 FAAP20
FADS2 FAM117A FAM120B FAM162A FAM171A2 FAM178B FAM193B FAM216A FAM53C FAM76B FAM78A FASN FASTKD4 FBL FBRSL1 FBXL19 FBXO30 FBXO5 FBXW11 FDFT1 FECH FEN1 FGD5-AS1 FGFR3 FKBP2
FKBP4 FKBP8 FLNA FLNC FLOT2 FMC1-LUC7L2 FOXJ3 FOXK1 FOXK2 FOXO4 FRYL FSCN3 FTH1 FUBP1 FURIN FUS GALNT11 GALNT12 GANAB GAR1 GAS5 GAS6 GATA1 GATA2 GATA2-AS1
GDF15 GDI1 GGA2 GID8 GLB1 GLG1 GMEB2 GNB1 GNB1L GNB2 GOLGA2 GOLIM4 GPBP1 GPCPD1 GPI GPR107 GPX4 GRAMD4 GRINA GRIPAP1 GRK2 GRN GSE1 GUK1 GYPC
H1-10 H1-2 H2AZ1 H3-3B HBE1 HBG1 HBG2 HDAC4 HDAC6 HDDC2 HDGF HEMGN HEXIM1 HIGD2A HK1 HK2 HM13 HMGB2 HMGCR HMGCS1 HMGN2 HMGXB3 HNRNPA0 HNRNPA2B1 HNRNPH3
HNRNPL HNRNPU HNRNPUL2 HNRNPUL2-BSCL2 HOOK2 HOXB3 HOXB4 HOXB7 HOXB9 HP1BP3 HPCAL1 HSP90B1 HSPA13 HSPA1B HSPA5 HSPE1 HSPE1-MOB4 HSPG2 HTATSF1 HYOU1 IARS2 ICAM5 IDH3B IER2 IER3
IGFL2-AS1 ILF3 ILRUN IMP3 ING1 INPPL1 INSIG1 IRF2BP2 IRF2BPL ISOC2 ISYNA1 JAG2 JARID2 JPT2 JUN JUNB KAT5 KAT6A KBTBD11-OT1 KCNH2 KCNJ6 KCTD15 KCTD9 KDM1A KDM3A
KDM3B KDM4A KDM4C KDM5C KDM6B KEL KHDRBS1 KIF13A KIF22 KIFC1 KLF1 KLF16 KLF3 KLF6 KLF9 KLHDC10 KMT2B KMT2D KMT5C KPNA2 KPNA4 KRAS KRIT1 KRT19 LAMP1
LAMTOR4 LAMTOR5 LAPTM4A LARP1 LARP1B LASP1 LBH LDLR LEMD3 LENG8 LIG1 LIMK1 LINC01118 LINC01610 LINC02289 LINC02878 LLGL1 LMBR1L LMNA LMNB1 LPCAT1 LRCH4 LRP8 LRPPRC LRRC41
LRRC61 LSM14B LSM2 LSS LTBP4 LTBR LUC7L2 LYL1 MAD2L1 MAD2L2 MAFG MAGEC2 MAGEF1 MAGOH MAGT1 MAN2A2 MANF MAP2K1 MAP2K7 MAP3K10 MAP4 MAP4K4 MAPK1 MAPK14 MAPKAPK2
MAPRE3 MARCHF6 MATR3 MAZ MBD3 MBNL1 MCL1 MCM5 MCTS2 MDH2 MDK MED13 MED24 MED28 MED4 METAP1 MFGE8 MFN2 MGAT1 MGRN1 MICAL2 MICALL2 MIDN MIER1 MIIP
MIR17HG MIR3667HG MIR6834 MIR7705 MLF2 MLLT10 MMD MMP25-AS1 MND1 MNMIP1 MORF4L1 MRFAP1L1 MRPL16 MRPL28 MRPL37 MRPL41 MRPS18B MSL1 MSL2 MT1X MT2A MTA2 MTCL2 MTF2 MUC20-OT1
MVD MXD1 MYADM MYL4 MYL6 MYL6B MYLIP MYO18A MYO9B MZT2B NADSYN1 NAMPT NAP1L1 NAP1L4 NARF NASP NAT14 NBN NCAPG2 NCKAP1 NDEL1 NDFIP1 NDRG2 NDST1 NDUFB2
NDUFS5 NDUFS6 NDUFS7 NDUFV1 NDUFV2 NEAT1 NECAB3 NEDD4L NEK9 NELFB NET1 NEU1 NFE2 NFKBIL1 NFYB NHERF1 NHP2 NIPA1 NKTR NME4 NORAD NPM3 NR1H2 NR2F6 NRDC
NSD2 NSD3 NSUN2 NUBP2 NUCKS1 NUP153 NUP210 OAZ1 OAZ2 OCIAD1 ODC1 OPLAH ORMDL3 OSBP2 P2RY1 P4HA1 PABPC1 PABPN1 PACS2 PAFAH1B2 PAK4 PAK6 PAM16 PANX2 PARP1
PASD1 PBX2 PCF11 PCGF3 PCMTD2 PCNX3 PCSK9 PDAP1 PDCD6 PDCD6-AHRR PDCL PDIA3 PDXDC1 PDXP PEDS1 PEDS1-UBE2V1 PEX26 PFDN1 PFDN6 PFKFB4 PFKL PFN1 PGAM5 PGGHG PHC2
PHC2-AS1 PHF1 PHF19 PHF2 PHF5A PHF6 PHRF1 PIAS4 PIEZO1 PIGY PIM1 PIM3 PIN1 PIP5K1C PITX1 PKP3 PLCB3 PLCG1 PLEKHA2 PLEKHB2 PLEKHM2 PLIN3 PMF1 PMF1-BGLAP PMPCA
PNPLA7 PNRC1 POGZ POLD1 POLE POLR2A POLR2B POLR3D POM121C POTEE PPFIA4 PPIA PPIB PPIP5K2 PPM1F PPP1CA PPP1CB PPP1CC PPP1R14A PPP1R14B PPP1R15A PPP1R8 PPP1R9B PPP2CB PPP2R5C
PPP3R1 PPP4R3B PPP5C PPP6R1 PRAME PRDM2 PRDX2 PRDX6 PREPL PRKACA PRKAR1A PRKCB PRMT1 PRMT5 PRPF19 PRPS1 PRRC2A PRRC2B PSAP PSMB1 PSMD13 PSMD3 PSME4 PTBP1 PTMA
PTMS PTOV1 PTPA PTPN1 PTPN12 PTPRA PTPRS PTTG1 PTTG1IP PUF60 PUM1 PUM2 PXMP2 PYCR1 PYCR2 PYURF QKI QPRT QSOX2 R3HDM2 R3HDM4 RAB11A RAB28 RAB35 RAB4B-EGLN2
RAC3 RAD23B RALGDS RANBP1 RANGAP1 RAP1GAP RASSF1 RBBP4 RBFOX2 RBM12 RBM14 RBM14-RBM4 RBM38 RBM8A RBX1 RCC2 RCCD1 RCN2 RCOR1 RELT REPIN1 REXO1 RFC4 RFK RFLNA
RHAG RHOC RILPL1 RMND5A RMND5B RNF146 RNF166 RNF168 RNF187 RPIA RPL11 RPL13 RPL18 RPL21 RPL27A RPL35A RPL37A RPL4 RPL9 RPP40 RPRD1B RPS15A RPS17 RPS19 RPS21
RPS26 RPS29 RPS3 RPS3A RPS6KA3 RPS6KB2 RPS7 RPS9 RRBP1 RREB1 RRP1 RRP1B RSKR RTEL1 RTEL1-TNFRSF6B RTF1 RTL10 RTN4 SACK1A SACM1L SAE1 SAMD4B SAMSN1 SAP25 SAR1A
SAT1 SCAP SDC3 SDF2L1 SEC14L1 SEC24D SEC31A SEC61A1 SEC61G SEL1L3 SELENOH SEMA4C SEMA7A SENP3 SENP3-EIF4A1 SEPTIN5 SERF2 SERPINB6 SERPINH1 SERTAD3 SESN3 SETD2 SETD5 SF3B3 SGSM3
SGTA SH3BP5 SH3BP5L SH3PXD2A SHCBP1 SINHCAF SIRT7 SKI SLC12A7 SLC22A5 SLC25A3 SLC25A37 SLC25A39 SLC26A6 SLC2A1 SLC35A2 SLC38A2 SLC39A7 SLC4A1 SLC4A2 SLC50A1 SLC6A8 SLC75A1 SLC7A8 SMARCC1
SMARCD2 SMG7 SMPD4 SMPD4BP SMYD3 SNAI3-AS1 SNAP47 SNF8 SNHG29 SNHG32 SNORD3B-1 SNRNP200 SNRNP35 SNRNP70 SNRPB SNRPD3 SOCS5 SOCS7 SP6 SPAG5 SPEN SPN SQSTM1 SREBF1 SREBF2
SRF SRPRA SRRM2 SRSF4 SRSF5 SRSF9 SSB SSBP4 ST20 ST20-MTHFS ST3GAL3 STARD8 STAT3 STAT5A STAT5B STIP1 STK11 STK16 STT3B STX4 STXBP2 SUMO3 SUN1 SUN2 SYMPK
SYNCRIP SYVN1 TAB2 TADA1 TAF1 TAF15 TAF7 TAL1 TAOK2 TAP2 TARDBP TATDN2 TBCD TCF20 TCF3 TCIRG1 TERF2IP THAP9-AS1 THRA THRAP3 TICRR TIMM17B TKT TLE5 TM9SF2
TMA7 TMBIM1 TMC6 TMCO1 TMED9 TMEM101 TMEM158 TMEM214 TMEM258 TMEM259 TMEM38B TMEM63B TMEM74B TMEM9 TMPO TMSB4X TMUB1 TMX2 TNFRSF12A TNK2 TNKS TNNT1 TNPO1 TNPO2 TNRC18
TNXB TOMM20 TOMM7 TOP2A TP73 TPD52L2 TPI1 TPR TRAF4 TRAFD1 TRAPPC3 TRAPPC6A TRIM24 TRIM25 TRIM27 TRIM33 TRIM4 TRIM41 TRIM56 TRIM65 TRIM74 TRIP10 TRIP6 TRIR TRMT112
TSLIG3B TSLIG3C TSNAX TSNAX-DISC1 TSPAN3 TSPAN4 TSPEAR-AS1 TSR3 TTLL4 TUBA1C TUBB4B TUT1 TXNIP U2AF2 UBAC1 UBALD2 UBE2B UBE2G2 UBE2H UBE2K UBE2M UBE2S UBE2T UBL5 UBN1
UBQLN1 UBQLN4 UBR4 UBTF UBXN7 UGCG ULK1 UNC13D UNKL UQCRC2 USP14 VAMP2 VASP VAT1 VCL VEGFA VPS13D VTI1B WDR18 WDR5 WDR6 WDR82 WEE1 WT1 XBP1
XIAP XKR3 XPO1 YIPF2 YKT6 YME1L1 YPEL3 YWHAZ YY1 YY1-DT YY1AP1 ZBED6 ZBTB12 ZBTB5 ZBTB7B ZC3H11A ZC3H18 ZC3H7B ZCCHC3 ZFAS1 ZFP36L2 ZFPM1 ZFYVE19 ZFYVE27 ZFYVE9
ZMYM3 ZMYND19 ZNF175 ZNF217 ZNF316 ZNF326 ZNF428 ZNF436-AS1 ZNF48 ZNF664 ZNF706 ZNF707 ZNF726 ZNF768 ZNF770 ZNF775 ZYX

RNA-binding protein and cell line: DDX6 K562
